Organism: Homo sapiens
Source: DisGeNET, all sources
Class: Disease or Syndrome

Score 0.3 or more (1):
- IL1RN (interleukin 1 receptor antagonist)

Score 0.1 to 0.3 (1):
- IL1B (interleukin 1 beta)

Score below 0.1, mostly text-mined (12):
IL1A, IL18, IL6, TNF, GLI3, HFE, MPO, MYD88, PAPPA, CCL2, HAMP, NLRP3

Disease: Schnitzler Syndrome
UMLS: C0524988
